Organism: Homo sapiens
Source: Comparative Toxicogenomics Database

Marker or mechanism genes (7):
- NRAS (NRAS proto-oncogene, GTPase): PMID 12727991
- MINPP1 (multiple inositol-polyphosphate phosphatase 1): OMIM 188470
- CGA (glycoprotein hormones, alpha polypeptide): PMID 10566621
- PAX8 (paired box 8): PMID 15785241
- HRAS (HRas proto-oncogene, GTPase): OMIM 188470
- PPARG (peroxisome proliferator activated receptor gamma): PMID 15785241
- SRGAP1 (SLIT-ROBO Rho GTPase activating protein 1): OMIM 188470

Disease: Thyroid cancer, follicular
Identifier: MESH:C572845
